Gene set: GW9662 CTD 00004071
Species: Homo sapiens
Database: Enrichr library DSigDB
Set type: genes related to a drug: targets, kinase assay hits, perturbation signatures and literature links
Resource: http://tanlab.ucdenver.edu/DSigDB/DSigDBv1.0/

Genes (58):
ABCA1 ADIPOQ AGER AHR AKT1 AR BAX BCL2 BSG CASP3 CAV1 CCND1 CCR2 CD1A CD36 CD80 CD86 CDKN1A CXCL8 CYCS CYP1A2 CYP27A1 CYP2C19 CYP2C9 FA2H
FABP1 FABP4 FADS2 FN1 FSHB GCLC GCLM GDF15 HMOX1 IDE IL10 IL12A IL12B INS MMP9 NCF1 NFE2L2 NQO1 NR1I2 NR3C1 PPARA PPARD PPARG PRODH PTEN
PTGS2 SCD STK33 TDP1 THPO TJP1 TNF VEGFA
